Organism: Mus musculus
Source: miEAA, miRTarBase mature

microRNAs (1):
mmu-miR-214-3p

microRNA set: Dio3
